Organism: Rattus norvegicus
Source: miRDB v6.0
Method: targets predicted by MirTarget, scored from 50 to 100; a score above 80 is most likely real

Predicted targets, score 80 to 90 (123):
Cpsf4, Lypla1, Tgif1, Pnrc1, Ttc7b, Atp1b3, B4galt4, Ncoa6, Pkdcc, Sms, Adgrl2, Ptp4a2, Ppp4r2, N4bp1, Fmr1, Cul3, Insyn2a, Meis2, Gja1, Sec14l1, Bnip3l, Dock7, Rnf146, Akap11, Cggbp1,
Hmgb2, Inpp1, Actr3, Gpx5, Nacc2, Pik3c2a, Ppp2r5e, Pdxp, Akap12, Cab39, Tox3, Mdfi, Casp7, Rasef, Nsun6, Tril, E2f6, Cdc40, Socs6, Txnrd1, Snrpc, Ankhd1, Rbpms2, Dhx15, Ube2d1,
Senp6, Angel2, Ppp1r3b, Bltp3b, Usp45, Isca2, Cep95, Lhfpl2, Swt1, Dip2c, Ep400, Hltf, Exoc3l4, Sbno1, Agmo, Zfp292, Ctsrl1, Magohb, Ndfip2, Ppp1r13b, Nuak2, Zfp652, Smurf2, Pax9, Zeb1,
B3galt2, Nus1, Stk35, Melk, Marcksl1, Fam234b, Ipmk, Hoxd10, Nol4, Prtg, Ascc3, Gpsm1, Ccm2, Trim63, Rrh, Slc7a1, Vwa3a, Ssr1, Wdr37, Dcun1d4, Capn6, Cript, Senp7, Terb2, Sntg2,
Smim15, Etaa1, Camta1, Nfe2l2, Ccp110, Stk4, Chst10, Gnpnat1, Ralb, Zfp458, Ripk2, Usp5, Eif3a, Slc18a2, Plau, Ambra1, Tox, Coa8, Abhd6, Sumf1, Mrc1, Gpr22, Six4

Predicted targets, score 90 to 100 (85):
Elf5, Csnk1g3, Hnf4g, Pdia6, Adgrg2, Tmem168, Rras2, Azin1, Igsf8, Elf2, Asah2, Ccnt2, Ppif, Ubxn8, Has2, Ppm1d, Map4k4, Fosb, Vcan, Rap1a, Tmed5, Ca2, Entpd5, Dusp5, Zwint,
Wbp4, Etnk1, Tmem38b, Chek1, Zfp655, Clec1a, Cav2, Tmpo, Chuk, Lamp1, Spsb4, Klf3, Robo2, Ebf3, Abhd18, Thap12, Myh2, Uba6, Bora, Mab21l2, Stat5b, Cxcl12, Tnpo1, Cldn12, Lpar1,
Ccl28, Dnajc6, Cdh17, Pcdh19, Zc3h13, Sowahc, Aldh1a2, Gxylt1, Ctsql2, Tgfbr3, Esrp1, Tnfaip6, Pde7a, Agap1, Blcap, Nek6, Zfhx4, Auh, Prpf4b, Serinc5, Tent5a, Btnl7, Tfpi2, Il6r, Pla2r1,
Cdk17, Mdfic, Rad17, Pkia, Ccdc47, Sema6d, Uqcrfs1, Sesn3, Sft2d1, Ppp4r4

microRNA: rno-miR-23b-3p
